# glycoprotein metabolic process (GO:0009100)

Organism: Caenorhabditis elegans
Source: WormEnrichr library GO Biological Process GeneRIF Predicted zscore
Set type: genes predicted for the term from their co-expression with genes already linked to it

Genes (200):
blmp-1, hpo-11, B0198.3, nkb-1, let-268, vgln-1, ddr-2, nlr-1, sax-7, lev-10, T04B8.5, hecd-1, Y75B8A.13, gfrl-1, dig-1, nhr-119, him-4, egl-8, tag-278, F10G8.8, dip-2, dre-1, egl-10, agef-1, Y64G10A.7,
mca-3, gogo-1, unc-33, R09E10.5, ncam-1, pld-1, wdfy-3, ptr-19, rbc-2, rig-1, ten-1, nra-4, ifb-1, spc-1, unc-82, eat-17, dep-1, let-805, noah-2, Y39G10AR.11, pqn-87, lrk-1, crb-1, lin-17, ptp-1,
dapk-1, dlg-1, gbf-1, sma-9, W01C8.5, pat-3, eps-8, ssl-1, epi-1, C34F6.10, tftc-1, ddr-1, unc-68, pry-1, plx-2, fbn-1, nep-2, ace-2, igcm-1, gck-4, hda-4, dnbp-1, unc-44, lam-1, gon-1,
pat-2, rga-9, itx-1, sma-1, enpl-1, zoo-1, fasn-1, zfp-1, gei-1, syg-1, vab-10, rig-3, F55H12.3, col-99, rbc-1, zfh-2, fmil-1, xrn-1, plx-1, cdh-5, cdh-3, syg-2, F13D2.1, wdr-62, C53C11.5,
daf-8, lrp-1, sptf-3, H05C05.1, F14B8.5, Y75B8A.6, lam-2, ajm-1, tmem-24, gei-8, C09F9.2, shn-1, C06B8.7, unc-73, che-3, ketn-1, B0353.1, jac-1, vps-50, mig-6, dys-1, fln-2, tln-1, epg-5, unc-53,
hum-4, hum-6, sel-2, frm-5.1, T23F2.2, K09F5.6, noah-1, dgk-1, rpm-1, slo-1, unc-16, grh-1, sec-16A.2, hlb-1, syd-2, eat-6, F21C10.7, unc-34, F07A11.4, acy-3, gldi-9, T28C6.7, ptp-3, larp-1, lin-59,
set-16, madd-2, fdgt-1, let-2, mpz-1, F32B5.7, lin-14, lrp-2, magi-1, uso-1, F46H5.4, R148.3, C14B9.2, egl-19, aex-3, tsg-101, par-1, eef-1A.2, F39C12.1, clc-8, hgap-2, myrf-2, unc-116, sup-37, nhr-41,
plc-1, pxn-2, tub-2, uggt-1, epg-3, apa-2, kcc-2, pezo-1, cdh-1, vab-1, myo-3, scyl-1, cbp-1, unc-70, clec-78, cst-2, deb-1, ptrn-1, mig-38, cfi-1, mrp-1, emb-9, H11E01.3, vab-19, klp-4
